DMAT CTD 00004349
Homo sapiens, Enrichr library DSigDB

Set type: genes related to a drug: targets, kinase assay hits, perturbation signatures and literature links
Resource: http://tanlab.ucdenver.edu/DSigDB/DSigDBv1.0/

Genes (13):
ATAD5, MAPK1, CSNK2A1, CSNK2B, NFE2L2, CSNK2A2, MAPK3, NFKB1, CYP3A4, AKT1, SLC39A7, IKZF1, THPO
